ZNF83 (zinc finger protein 83)
Homo sapiens, ChEA3 tissue library, urinary

Content: genes co-expressed with the factor in samples of this tissue

Co-expressed genes (300):
ZNF528, ZNF439, ZNF160, ZNF493, RSRP1, ZNF44, ZNF320, AHSA2P, ZNF611, ZNF808, WASH5P, NPIPB5, NAIP, ZNF33B, ZNF562, ZNF814, CFLAR, ZNF433, B4GALNT2, GSTO2, ZNF558, FNTA, NPIPB4, FRK, RP11-124L9.2,
ZNF91, HLA-DQA1, ZNF321P, FAM111A, ZNF440, SZT2, REL, TTLL3, ZNF280D, ZNF429, TRIM66, HERC2P9, ZNF33A, ZKSCAN1, ZNF441, TIGD1, FSIP2, MINDY2, ACTR3C, NFAT5, INTU, ZNF846, DMAC2L, ZNF506, SPG11,
ZNF559, ZNF69, PLEKHH1, MSI2, N4BP2L1, TRIM38, ADAM32, POU5F2, CMYA5, ZNF700, CTD-2554C21.2, SLC68A2P, ZNF662, SPTLC3, CYP3A5, ZNF671, TMEM198B, GOLGA2P5, ZNF561, ATG14, AAK1, ZNF43, GOLGA6L9, ZNF610, GSDMB,
TFPI, NOPCHAP1, ADGB, ALPK1, EFHC1, ZNF141, SIDT1, PLEKHA5, ZNF266, ERVW-1, ZFP14, PHF11, ENOSF1, SCAF11, POC1B, CLN5, ZNF37BP, ANKMY1, ZNF626, PSMD10P1, SHISA9, NXNL2, UBAP1L, ACP6, ZNF655,
ZNF264, ZNF37A, SMG1, PCMTD2, ZNF84, AVL9, FARP1, L3MBTL1, ZC3H11D, TET2, TSHZ2, IPO5P1, ZNF552, BAZ2B, SFT2D2, ZNF292, TRIM4, NKTR, AC009060.1, ZNF248, SPDYE10, NHLRC3, ZNF577, JMJD7-PLA2G4B, TBCK,
SDR42E1, BNIP3P26, ZNF776, SPDYE16, GSAP, OGA, ZNF587, SPATA6L, ZNF708, ACOT11, POLR2J2, CCSER1, MAPK10, ZNF736, TRIM13, ARID1B, POLI, KYNU, KLF8, RP11-255H23.2, NPAP1, APOL4, FAM241A, LETMD1, AP000769.1,
MLH3, DDHD1, GTF2IRD2B, ECHDC2, ATP9B, AC073333.1, C12orf76, ZBED5, RBM6, NEDD4, ZNF780B, ZSCAN30, RP11-420A21.1, ZNF836, ODF2L, SYTL2, RP1-315G1.1, FAM228B, PATJ, AL136097.1, RP11-848G14.5, CCDC125, FRY, ZNF514, ZNF605,
NSUN5P1, SPDYE8, LONP2, RP11-124L9.1, PRDM7, ZNF587B, STAT2, ZNF880, RP11-1023L17.1, DGKH, MTRFR, ZNF10, RNF213, MR1, ZNF549, N4BP2L2, SLX4IP, ZNF606, WDPCP, ZNF480, CCDC30, ZDHHC15, SCART1, EFCAB5, ZNF471,
AC008746.5, KIAA1328, RPAP2, NADSYN1, MLANA, KLHL24, ZNF785, PCMTD1, ZNF26, EFCAB3, ACSF3, VPS13C, RP11-22B10.3, RBM5, MZF1, CCDC90B, ARMCX4, RP1-76C18.1, CFAP69, LPP, RABGAP1L, CCDC144A, CHD9, ASTN2, LRRC37A2,
CDKL5, ZNF826P, ZNF600, ZNF799, CRIPTOP5, TRIM56, CATSPER2, OMG, IKBKB, MAVS, CCDC83, KRR1P1, CDRT4, NPEPPS, BNIP3P8, NAALADL2, ZNF333, UGGT2, ZMYM2, KPNA5, LNPEP, ABCC9, DGLUCY, BNIP3P25, PGBD2,
RP11-453N18.1, VPS13B, RASA4, TPM3P9, WTIP, TMEM63A, SECISBP2, SLC35E2B, C8orf44, ZNF682, ZNF253, AP000347.2, ABCA5, CFAP44, RP1-95L4.2, RP11-484L7.2, AKAP9, PSD4, AC074141.3, AKR1B15, KATNBL1, SMG1P1, FBXL4, STK32A, SPATA31G1,
PHYKPL, TEX9, RP11-351O1.3, LCLAT1, RCOR3, ZNF621, TMEM168, ZNF75BP, SYNRG, CSPG4P12, ZBTB37, GOLGA8N, ZNF717, WHAMMP2, PABPC1L, RP11-829H16.5, DIP2C-AS1, NAGK, PTGR3, ABCA9, CCDC122, OGT, RP11-188C12.2, CCDC169, GTF2I
